# alpha-(1->3)-fucosyltransferase activity

Organism: Xenopus laevis
Source: Gene Ontology annotations
Aspect: molecular function
Evidence codes: IEA electronic annotation

Catalysis of the transfer of an L-fucosyl group from GDP-beta-L-fucose to an acceptor molecule to form an alpha-(1->3) linkage.

Genes annotated directly (3):
- pofut3.L (protein O-fucosyltransferase 3 L homeolog): enables, IEA
- pofut4.L (protein O-fucosyltransferase 4 L homeolog): enables, IEA
- pofut4.S (protein O-fucosyltransferase 4 S homeolog): enables, IEA

Further genes annotated to more specific terms (4):
fut9.S, fut4.S, fut9.L, fut6.2.L

Identifier: GO:0046920
Synonyms: alpha(1,3)-fucosyltransferase activity; alpha-(1,3)-fucosyltransferase activity; alpha-1,3-fucosyltransferase activity
Parent terms: is a fucosyltransferase activity
Child terms with annotated genes: 4-galactosyl-N-acetylglucosaminide 3-alpha-L-fucosyltransferase activity (4)
